Organism: Homo sapiens
Source: miEAA, miRTarBase mature

microRNAs (1):
- hsa-miR-183-5p

microRNA set: CR1
